Organism: Homo sapiens
Source: Gene Ontology annotations
Aspect: molecular function
Evidence codes: IDA direct assay; IEA electronic annotation; IMP mutant phenotype

Genes annotated directly (4):
- GCK (glucokinase): enables, IDA PMID:12941786; IDA PMID:16173921; IDA PMID:8446612; IEA
- PYGL (glycogen phosphorylase L): enables, IDA PMID:10980448; IDA PMID:12204691
- SLC2A3 (solute carrier family 2 member 3): enables, IDA PMID:26176916
- G6PD (glucose-6-phosphate dehydrogenase): enables, IDA PMID:15858258; IMP PMID:5643703; IEA

Genes annotated directly: enables, IEA (6):
- HKDC1 (hexokinase domain containing 1)
- GYS1 (glycogen synthase 1)
- HK3 (hexokinase 3)
- HK2 (hexokinase 2)
- SLC2A8 (solute carrier family 2 member 8)
- HK1 (hexokinase 1)

Complexes and other annotated entities (2):
- Glucose transporter complex 1: enables, IDA PMID:1429721
- SGLT2-MAP17 glucose cotransporter complex: enables, IDA PMID:37217492

GO term: D-glucose binding
Binding to D-enantiomers of glucose.
Identifier: GO:0005536
Parent terms: is a monosaccharide binding
